# Progressive leg bowing

Organism: Homo sapiens
Source: Human Phenotype Ontology gene annotations

Progressive bending or abnormal curvature of the leg.

Genes with this phenotype in their diseases (1):
- MMP13 (matrix metallopeptidase 13): metaphyseal chondrodysplasia, Spahr type (OMIM:250400); Metaphyseal chondrodysplasia, Spahr type (ORPHA:2501, very frequent)

Identifier: HP:0006409
Parent terms: is a Progressive bowing of long bones
